Organism: Mus musculus
Source: miEAA, miRWalk GO mature

microRNAs (17):
mmu-miR-149-5p mmu-miR-15a-5p mmu-miR-181a-5p mmu-miR-190a-5p mmu-miR-26a-5p mmu-miR-297a-5p mmu-miR-301b-3p mmu-miR-30e-5p mmu-miR-324-3p mmu-miR-340-5p mmu-miR-34b-5p mmu-miR-362-5p mmu-miR-425-5p mmu-miR-541-5p mmu-miR-758-3p mmu-miR-7b-5p mmu-miR-9-5p

microRNA set: GO0042552 myelination
